# HOXA11 (homeobox A11)

Organism: Homo sapiens
Source: ChEA3 tissue library, urinary
Content: genes co-expressed with the factor in samples of this tissue

Co-expressed genes (300):
HOXA10, ZFTA, FOXD1, HOXD11, MAZ, YY1, FAM171A2, TMEM200C, SKOR1, ARMC5, RBM10, GRAMD1A, PELP1, MEX3B, CBX2, FBXL19, SAMD11, KCNJ4, ZNF629, EMILIN3, BAHCC1, CASKIN1, SKI, MBD3, LRP3,
GPSM1, EDC4, HMX1, WNT11, SDK2, TMEM240, KCTD15, SUV39H1, TMEM98, SMIM45, ZNF574, FZD9, ZNF536, FGD1, CERS1, LRFN1, SMO, SAMD1, TCF3, KIF26A, SPSB4, NCAM1, ZNF282, EPHA8, SIX5,
RPL13AP25, ZNF598, FOXD3, INSM1, MAPK8IP2, EDC3, FOXB1, CTB-33G10.1, AC240274.1, RPS7P1, RP11-2C24.5, CTB-50L17.10, TRIM28, SPECC1L, AC012354.8, DUS3L, PHF13, TMEM121, LMTK1, NBPF13P, NR2F1, ROR2, H1-10, WDR24, FOXO3B,
FOXD2, ZNF703, ZNF316, NUBP2, C2CD4C, FAM53C, PAGR1, EHMT2, RTL6, GBX2, HOXA5, PRPF31, RPL13AP7, PKD1P6, BRSK1, SOX8, KIF7, HOXA9, POLD1, SCAF1, RP11-424C20.2, BRD3, ISL2, RP11-710M11.1, HOXC4,
ZCCHC3, NTN3, EIF4A1P7, P2RY11, DHX30, RPL4P5, PRR18, TUBBP1, KRT18P17, MNX1, B3GALT6, ZNF853, VSTM2B, EEF1A1P2, ZBTB46, GBP1P1, ADGRL1, DVL2, MYL6B, SCAND3, RBM20, AC037459.4, NPM1P14, CCDC102A, AC003006.7,
ARHGDIA, PKNOX2, FKBP4P6, ZBTB12, NBPF17P, UTF1, RNF166, ADAM11, RP11-627K11.1, SLC25A1P3, ZKSCAN2, CENPV, HOXA3, HRC, CCAR2, RADIL, URB2, NBPF25P, RPL13, TRIL, FAM90A14, AC002069.5, PRRC2A, THAP3, NAT14,
ACTBP8, ZSWIM9, HOXB9, PNMA1, ADIPOR1P2, XRCC3, FSCN1P1, GPR162, SURF6, PGAM1P9, RCN1P2, TLX3, NXT1P1, ESRRAP1, ZNF516, DNAJB5P1, LMX1B, GJD2, RP11-90H3.1, BCORL1, LRRC47, SRRT, PRR12, RPL7AP73, FASTK,
HNRNPCP6, ZNF428, AP000354.2, SMIM10, MCM7, RP11-578F21.10, HOXC11, FCGR2A, RP3-337H4.6, ZNF48, E2F1, KCNH2, NOC2L, BICC1, SP9, DYRK1B, KCNE5, CFAP20, CTD-2033A16.2, GFER, IRF2BP1, CCDC8, FBRSL1, FEM1AP2, REEP2,
RPS15, PBX2P1, ENHO, KLHL42, MDC1, BAHD1, TEX22, RPL7P54, DPF1, KRT8P13, HIC2, TEDC2, HAUS5, ZMYM3, ANKRD13B, AC009299.5, CEP57L1P1, RRP7A, RASL10B, SETD1A, BHLHA9, HOXD10, GFOD3P, DAXX, TMEFF1,
HMGB1P48, CAPN15, CCDC74A, SPINDOC, CHRFAM7A, GLI2, EN2, USP22, RNPS1P1, AMPH, GSE1, FOXC1, TSSK2, RPS15P5, RBM15B, ESS2, HOXA6, MED24, IRF2BP2, GNG13, METTL8P1, HES4, EFNB3, CEP131, CIC,
KSR1P1, LINC02693, DUSP8, LLGL1, ZNF205, LRRC4B, ZCCHC24, SENP3, RPL27AP5, L3MBTL2, RPS2P6, TUBB8P4, CTD-2192J16.15, DIPK1B, CHCHD2P6, C3orf80, GSC2, TMEM100, KIF22, ZC3H4, GAPDHP2, GJC2, ZNF503, ATF4P4, HSPA14,
FEV, SOX12, GEMIN4, EGFLAM, MANEAL, NEURL4, NF1P5, H2AX, BCOR, HOXA4, TBL3, AC006538.4, HSPA8P8, TMEM201, EEF1GP5, RP11-51L5.3, AC093698.1, LYPD1, WIZ, CHTOP, LEF1, CTU1, CTD-2571E19.3, RP5-1107A17.2, RPL9P18
